Organism: Macaca mulatta
Source: Gene Ontology annotations
Aspect: biological process
Evidence codes: IBA biological aspect of ancestor; IEA electronic annotation

Genes annotated directly (2):
- MDH1B (malate dehydrogenase 1B): involved in, IBA
- NADK2 (NAD kinase 2, mitochondrial): involved in, IEA; IBA

Genes annotated directly: involved in, IEA (9):
- VCP (valosin containing protein)
- ME1 (malic enzyme 1)
- GPD1L (glycerol-3-phosphate dehydrogenase 1 like)
- NADK (NAD kinase)
- PC (pyruvate carboxylase)
- SLC25A12 (solute carrier family 25 member 12)
- SLC25A13 (solute carrier family 25 member 13)
- MDH1 (malate dehydrogenase 1)
- KMO (kynurenine 3-monooxygenase)

Further genes annotated to more specific terms (25):
AFMID, ASPDH, F7H566, GOT1, GOT2, GPD2, HAAO, KYNU, MDH2, NADSYN1, NAMPT, NAPRT, NMNAT1, NMNAT2, NMNAT3, NMRK2, NNMT, NUDT12, PARP14, PNP, QPRT, SARM1, SLC25A11, SLC25A18, SLC25A22

GO term: NAD+ metabolic process
The chemical reactions and pathways involving nicotinamide adenine dinucleotide (NAD+), a coenzyme that interconverts with its reduced form, NADH, in many redox and catabolic reactions.
Identifier: GO:0019674
Synonyms: NAD (oxidized) metabolic process; NAD (oxidized) metabolism; NAD metabolic process; NAD metabolism; nicotinamide adenine dinucleotide metabolic process; nicotinamide adenine dinucleotide metabolism
Parent terms: is a purine nucleotide metabolic process; is a nicotinamide nucleotide metabolic process
Child terms with annotated genes: glycerol-3-phosphate shuttle (1); NADP+ biosynthetic process (3); NAD+ biosynthetic process (15); NAD+ catabolic process (4); malate-aspartate shuttle (9)
